Gene list: Trachea_CT1_perichondrial fibroblast
Species: Homo sapiens
Database: Harmonizome dataset HuBMAP ASCT+B Augmented with RNA-seq Coexpression
Set type: cell type
Association: gene-cell type associations from curated genetic association studies
Measurement: association by various assays and literature curation

Genes (9):
- COL1A2 (collagen type I alpha 2 chain)
- COL6A3 (collagen type VI alpha 3 chain)
- DCN (decorin)
- FBLN1 (fibulin 1)
- FGFR2 (fibroblast growth factor receptor 2)
- FLNB (filamin B)
- LGR4 (leucine rich repeat containing G protein-coupled receptor 4)
- LGR6 (leucine rich repeat containing G protein-coupled receptor 6)
- MFAP4 (microfibril associated protein 4)
